Organism: Homo sapiens
Source: Harmonizome dataset GDSC Cell Line Gene Expression Profiles
Set type: cell line
Association: gene-cell line associations by differential expression of gene across cell lines
Measurement: gene expression by microarray

High expression (230):
TFAP2B, POU2F3, CERS6, COL2A1, KCNAB3, HIC1, GPATCH4, KLHL29, H3-3A, RFX3, ZNF232, RPA4, TIPRL, LMO3, PAX2, TPR, DMWD, ZNF692, RO60, URB2, IPO9, GPR161, CORT, KLHL22, ADGRB2,
NT5DC2, SSRP1, CDH22, HERC2, PBRM1, LRP1B, DTL, PCNX2, AMH, ZNF638, SLC22A17, CCKBR, U2AF1, CRYBB2, VAMP4, FANCG, NHLRC2, PTPRT, ADORA1, SOX4, CSPG5, IPCEF1, PAIP1, ZNF124, CRLF1,
NBR2, ZNF672, ETV7, DLX5, PIN4, DCHS1, NSG1, CDC42BPA, ZNF324, PMF1, SLC30A3, B4GALT2, GNAT3, NLGN3, FLJ22184, EFS, NISCH, RBM4B, ZNF419, TMCC2, GABARAP, NBPF10, FCN3, IFT22, SMG7,
E2F3, TRPC3, STAG1, KLHL27, OR2J3, RNPEP, NUCKS1, SHMT2, LMO4, FGF7, RAB36, ADRA1B, YLPM1, AVIL, SMR3B, SEMA6C, SLC24A2, PCGF2, DNAI1, FANCC, KLF11, ZNF544, RAB11FIP2, VPS45, ZNF710,
PITX2, INTS3, TMEM121, NT5M, CEP350, MTMR7, RAD9A, NKX2-5, TNNT2, HMX1, DUSP9, ECEL1, TRIM58, LPGAT1, IL17RB, FCGBP, KHK, IP6K1, PELP1, EPM2A, FNDC4, RAVER2, TNFRSF25, NENF, PTOV1,
BICRA, SRA1, NRF1, ZNF669, SETD5, PATZ1, HOXC10, DHTKD1, GYPB, KIAA1614, NFIB, MLXIPL, BRD3, ELF2, AKT1, EPRS1, FZD9, SOSTDC1, ADNP2, PIGZ, LPL, FBXO42, RPRD2, WDHD1, EFR3B,
MSTN, FOXD2, FXR2, TBX1, ABCC8, OR7A17, TTC13, GOLGA2P5, COLQ, RAD54L2, GRM2, TMEM106C, KLHL25, CIDEA, DLG3, TUBGCP4, PAX6, TBC1D2B, CNTN5, AHI1, CACNB3, ZCCHC8, EFNA4, LOC257152, SHC2,
GPR137, TBCD, TMSB15A, EMX2, MSH4, MTA2, RPGRIP1, POU4F3, TTLL5, MNX1, SORBS3, FAM90A1, SRP14, SETD1B, TMF1, PASK, CCL1, TLE2, PAK6, ANKRD36B, GALNT14, MTARC2, NPHS1, CLUL1, NOCT,
TBXT, TEX14, RBM8A, CCNE1, WDR6, SEPHS1, GPC6, ADGRL1, RBM6, YBX2, ZMIZ1, NRTN, ARHGDIG, TMA7, ADH1B, DYNC1I1, LRP3, BGLAP, DEPDC5, EFNB3, CIRBP, ISL1, ARIH2, PCBP2, CLK2,
GLP2R, APAF1, KMT2A, PPY2P, CRYM

Low expression (123):
- RSRC1 (arginine and serine rich coiled-coil 1)
- AP1G1 (adaptor related protein complex 1 subunit gamma 1)
- NUDT21 (nudix hydrolase 21)
- ZC3H7A (zinc finger CCCH-type containing 7A)
- SERINC3 (serine incorporator 3)
- UBFD1 (ubiquitin family domain containing 1)
- HMOX2 (heme oxygenase 2)
- MYOZ3 (myozenin 3)
- SELENOT (selenoprotein T)
- GABARAPL2 (GABA type A receptor associated protein like 2)
- TMCO1 (transmembrane and coiled-coil domains 1)
- CENPN (centromere protein N)
- EMC8 (ER membrane protein complex subunit 8)
- SMG1 (SMG1 nonsense mediated mRNA decay associated PI3K related kinase)
- SLC18A1 (solute carrier family 18 member A1)
- HADHA (hydroxyacyl-CoA dehydrogenase trifunctional multienzyme complex subunit alpha)
- MLH1 (mutL homolog 1)
- NRP2 (neuropilin 2)
- S100A11 (S100 calcium binding protein A11)
- TUBA4B (tubulin alpha 4b)
- CENPO (centromere protein O)
- SLC4A1AP (solute carrier family 4 member 1 adaptor protein)
- BPNT2 (3'(2'), 5'-bisphosphate nucleotidase 2)
- H2AC11 (H2A clustered histone 11)
- PSMD7 (proteasome 26S subunit, non-ATPase 7)
- PTGER3 (prostaglandin E receptor 3)
- PSMA5 (proteasome 20S subunit alpha 5)
- OAS2 (2'-5'-oligoadenylate synthetase 2)
- TINF2 (TERF1 interacting nuclear factor 2)
- TRPC5 (transient receptor potential cation channel subfamily C member 5)
- DNAJA2 (DnaJ heat shock protein family (Hsp40) member A2)
- ZNF140 (zinc finger protein 140)
- CCDC91 (coiled-coil domain containing 91)
- MGAT2 (alpha-1,6-mannosyl-glycoprotein 2-beta-N-acetylglucosaminyltransferase)
- DERL1 (derlin 1)
- TTC17 (tetratricopeptide repeat domain 17)
- NMT1 (N-myristoyltransferase 1)
- ESR2 (estrogen receptor 2)
- PABPC4 (poly(A) binding protein cytoplasmic 4)
- DLD (dihydrolipoamide dehydrogenase)
- PGAP6 (post-GPI attachment to proteins 6)
- MED31 (mediator complex subunit 31)
- ZNF557 (zinc finger protein 557)
- AKAP11 (A-kinase anchoring protein 11)
- ICAM1 (intercellular adhesion molecule 1)
- ZFP69B (ZFP69 zinc finger protein B)
- MRPS33 (mitochondrial ribosomal protein S33)
- ZNF37BP (zinc finger protein 37B, pseudogene)
- POP4 (POP4 ribonuclease P/MRP subunit)
- COX7A2L (cytochrome c oxidase subunit 7A2 like)
- SH3GLB1 (SH3 domain containing GRB2 like, endophilin B1)
- TXNDC9 (thioredoxin domain containing 9)
- ITFG1 (integrin alpha FG-GAP repeat containing 1)
- H2BC6 (H2B clustered histone 6)
- SLC25A32 (solute carrier family 25 member 32)
- CHORDC1 (cysteine and histidine rich domain containing 1)
- TM9SF3 (transmembrane 9 superfamily member 3)
- ALS2CL (ALS2 C-terminal like)
- H2AC6 (H2A clustered histone 6)
- ADAMTS20 (ADAM metallopeptidase with thrombospondin type 1 motif 20)
- PPP4C (protein phosphatase 4 catalytic subunit)
- DNAJB6 (DnaJ heat shock protein family (Hsp40) member B6)
- ARL2BP (ARF like GTPase 2 binding protein)
- STX4 (syntaxin 4)
- ADAM10 (ADAM metallopeptidase domain 10)
- MAP3K7 (mitogen-activated protein kinase kinase kinase 7)
- TCTA (T cell leukemia translocation altered)
- ZNF277 (zinc finger protein 277)
- HLA-DOA (major histocompatibility complex, class II, DO alpha)
- ERCC4 (ERCC excision repair 4, endonuclease catalytic subunit)
- WNT3 (Wnt family member 3)
- HEATR3 (HEAT repeat containing 3)
- GTF2F2 (general transcription factor IIF subunit 2)
- GLIPR1 (GLI pathogenesis related 1)
- PRR13 (proline rich 13)
- TM9SF4 (transmembrane 9 superfamily member 4)
- UXS1 (UDP-glucuronate decarboxylase 1)
- MIA2 (MIA SH3 domain ER export factor 2)
- ZMYM6 (zinc finger MYM-type containing 6)
- SLC35H1 (solute carrier family 35 member H1)
- POLR3E (RNA polymerase III subunit E)
- CDR2 (cerebellar degeneration related protein 2)
- AMFR (autocrine motility factor receptor)
- AKR1B10 (aldo-keto reductase family 1 member B10)
- COPB2 (coat protein complex I subunit beta 2)
- ZDHHC7 (zDHHC palmitoyltransferase 7)
- NINJ1 (ninjurin 1)
- MPI (mannose phosphate isomerase)
- PTGES (prostaglandin E synthase)
- RASGRF1 (Ras protein specific guanine nucleotide releasing factor 1)
- RNF139 (ring finger protein 139)
- ERN1 (endoplasmic reticulum to nucleus signaling 1)
- IGLJ3 (immunoglobulin lambda joining 3)
- STAT1 (signal transducer and activator of transcription 1)
- FRZB (frizzled related protein)
- ATP6V1C1 (ATPase H+ transporting V1 subunit C1)
- TIMM8A (translocase of inner mitochondrial membrane 8A)
- ARPC2 (actin related protein 2/3 complex subunit 2)
- SERPINB9 (serpin family B member 9)
- PNRC1 (proline rich nuclear receptor coactivator 1)
- RPL36AL (ribosomal protein L36a like)
- SWAP70 (switching B cell complex subunit SWAP70)
- SLC20A2 (solute carrier family 20 member 2)
- VDAC1 (voltage dependent anion channel 1)
- PTRH2 (peptidyl-tRNA hydrolase 2)
- DPM1 (dolichyl-phosphate mannosyltransferase subunit 1, catalytic)
- HLTF (helicase like transcription factor)
- UBE2H (ubiquitin conjugating enzyme E2 H)
- DUSP11 (dual specificity phosphatase 11)
- S100A4 (S100 calcium binding protein A4)
- RNF170 (ring finger protein 170)
- CASP1 (caspase 1)
- TFCP2 (transcription factor CP2)
- SIRAL2 (SIR2 antiphage like 2)
- TRPM2 (transient receptor potential cation channel subfamily M member 2)
- CYP20A1 (cytochrome P450 family 20 subfamily A member 1)
- SLFN12 (schlafen family member 12)
- SEPHS2 (selenophosphate synthetase 2)
- ERO1A (endoplasmic reticulum oxidoreductase 1 alpha)
- MAP2K1 (mitogen-activated protein kinase kinase 1)
- CTSC (cathepsin C)
- SEC22A (SEC22 homolog A, vesicle trafficking protein)
- CCT8L2 (chaperonin containing TCP1 subunit 8 like 2)

Gene set: NCI-H1048
disease: carcinoma; small cell lung cancer (lung primary) (Cell Line Ontology, CLO_0007979)
